SLC16A1
Homo sapiens, miEAA, NPInter mature

microRNAs (110):
- hsa-miR-3160-3p
- hsa-miR-514a-3p
- hsa-miR-590-3p
- hsa-miR-33a-3p
- hsa-miR-146a-3p
- hsa-miR-942-5p
- hsa-miR-548c-3p
- hsa-miR-29b-2-5p
- hsa-miR-34a-3p
- hsa-miR-767-3p
- hsa-miR-506-3p
- hsa-miR-29c-3p
- hsa-miR-147a
- hsa-miR-1245a
- hsa-miR-518f-3p
- hsa-miR-27b-3p
- hsa-miR-3681-3p
- hsa-miR-3137
- hsa-miR-520c-3p
- hsa-miR-21-3p
- hsa-miR-23b-3p
- hsa-miR-605-5p
- hsa-miR-519b-3p
- hsa-miR-1282
- hsa-miR-548q
- hsa-miR-138-2-3p
- hsa-miR-148b-3p
- hsa-miR-138-1-3p
- hsa-miR-10b-3p
- hsa-miR-337-3p
- hsa-miR-654-3p
- hsa-miR-298
- hsa-miR-523-3p
- hsa-miR-936
- hsa-miR-449b-3p
- hsa-miR-502-3p
- hsa-miR-34c-3p
- hsa-miR-4263
- hsa-miR-877-3p
- hsa-miR-139-3p
- hsa-miR-127-5p
- hsa-miR-1972
- hsa-miR-128-3p
- hsa-miR-4328
- hsa-miR-328-3p
- hsa-miR-495-3p
- hsa-miR-125a-3p
- hsa-miR-145-3p
- hsa-miR-488-3p
- hsa-miR-612
- hsa-miR-650
- hsa-miR-577
- hsa-miR-517-5p
- hsa-miR-934
- hsa-miR-518e-3p
- hsa-miR-374b-3p
- hsa-miR-891b
- hsa-miR-374a-3p
- hsa-miR-4429
- hsa-miR-4275
- hsa-miR-33b-3p
- hsa-miR-4269
- hsa-miR-320b
- hsa-miR-3148
- hsa-miR-124-3p
- hsa-miR-4311
- hsa-miR-93-3p
- hsa-miR-320d
- hsa-miR-154-3p
- hsa-miR-450b-3p
- hsa-miR-320c
- hsa-miR-15a-3p
- hsa-miR-526a-5p
- hsa-miR-369-3p
- hsa-miR-518d-3p
- hsa-miR-377-3p
- hsa-miR-545-3p
- hsa-miR-582-3p
- hsa-miR-519a-3p
- hsa-miR-433-3p
- hsa-miR-27a-3p
- hsa-miR-3168
- hsa-miR-342-3p
- hsa-miR-10a-3p
- hsa-miR-15b-3p
- hsa-miR-802
- hsa-miR-3142
- hsa-miR-656-3p
- hsa-miR-3180-3p
- hsa-miR-514b-3p
- hsa-miR-9-3p
- hsa-miR-1252-5p
- hsa-miR-615-3p
- hsa-miR-3163
- hsa-miR-216a-3p
- hsa-miR-548x-3p
- hsa-miR-4282
- hsa-miR-522-3p
- hsa-miR-335-3p
- hsa-miR-519c-3p
- hsa-miR-548u
- hsa-miR-1183
- hsa-miR-425-3p
- hsa-miR-338-3p
- hsa-miR-29a-3p
- hsa-miR-1207-3p
- hsa-miR-3173-3p
- hsa-miR-4323
- hsa-miR-500b-5p
- hsa-miR-449a
